Organism: Homo sapiens
Source: miEAA, GO Annotations indirect mature

microRNAs (262):
hsa-miR-18a-3p hsa-miR-520a-3p hsa-miR-4279 hsa-miR-6504-3p hsa-miR-615-3p hsa-miR-6884-5p hsa-miR-122-5p hsa-miR-4795-3p hsa-miR-423-3p hsa-miR-181c-5p hsa-miR-6781-3p hsa-miR-106a-5p hsa-miR-520e-3p hsa-miR-519d-5p hsa-miR-6755-3p hsa-miR-338-3p hsa-miR-4723-3p hsa-miR-7-1-3p hsa-miR-520b-3p hsa-miR-4652-3p hsa-miR-744-3p hsa-miR-526b-3p hsa-miR-92b-3p hsa-miR-7111-3p hsa-miR-24-1-5p
hsa-miR-3691-3p hsa-miR-5695 hsa-miR-8063 hsa-miR-484 hsa-miR-4268 hsa-miR-24-3p hsa-miR-4680-3p hsa-miR-6780a-3p hsa-miR-520c-3p hsa-miR-4639-5p hsa-miR-23a-3p hsa-miR-141-5p hsa-miR-381-3p hsa-miR-4635 hsa-miR-20b-5p hsa-miR-6508-3p hsa-miR-4735-5p hsa-miR-548ae-3p hsa-miR-190a-3p hsa-miR-1297 hsa-miR-6083 hsa-miR-1236-3p hsa-miR-6792-3p hsa-miR-3064-5p hsa-miR-4789-5p
hsa-miR-21-5p hsa-miR-6772-3p hsa-miR-374a-5p hsa-miR-5089-5p hsa-miR-27a-3p hsa-miR-320a-3p hsa-miR-2467-5p hsa-miR-6793-3p hsa-miR-4307 hsa-miR-1323 hsa-miR-6509-3p hsa-miR-181a-5p hsa-miR-4452 hsa-miR-193b-3p hsa-miR-6842-3p hsa-miR-4539 hsa-miR-331-3p hsa-miR-302f hsa-miR-4775 hsa-miR-548aj-3p hsa-miR-98-5p hsa-miR-181b-5p hsa-miR-378a-3p hsa-miR-451a hsa-miR-106b-5p
hsa-miR-4272 hsa-miR-4753-3p hsa-miR-655-3p hsa-miR-92a-3p hsa-miR-5697 hsa-miR-16-5p hsa-miR-516a-3p hsa-miR-5580-5p hsa-miR-4691-5p hsa-miR-6515-3p hsa-miR-6769b-3p hsa-let-7g-3p hsa-miR-548e-3p hsa-miR-4640-5p hsa-miR-1185-1-3p hsa-miR-6731-3p hsa-miR-26a-5p hsa-miR-183-3p hsa-miR-3188 hsa-miR-155-5p hsa-miR-19b-3p hsa-miR-6076 hsa-miR-7151-5p hsa-miR-93-3p hsa-miR-578
hsa-miR-6837-5p hsa-miR-4465 hsa-miR-197-3p hsa-miR-7114-5p hsa-miR-649 hsa-miR-6882-5p hsa-miR-373-3p hsa-miR-606 hsa-miR-4743-3p hsa-miR-5007-3p hsa-miR-106b-3p hsa-miR-4284 hsa-miR-4430 hsa-miR-619-5p hsa-miR-335-5p hsa-miR-6506-5p hsa-miR-6819-3p hsa-miR-5787 hsa-miR-27b-3p hsa-miR-183-5p hsa-miR-485-5p hsa-miR-6514-3p hsa-miR-300 hsa-miR-181a-2-3p hsa-miR-548o-3p
hsa-miR-125b-5p hsa-miR-944 hsa-miR-6823-3p hsa-miR-532-5p hsa-miR-129-5p hsa-miR-186-3p hsa-miR-186-5p hsa-miR-4762-3p hsa-miR-302a-3p hsa-miR-519e-5p hsa-miR-548az-3p hsa-miR-126-5p hsa-miR-4726-5p hsa-miR-384 hsa-miR-101-3p hsa-miR-508-5p hsa-miR-1279 hsa-miR-6811-3p hsa-miR-548am-3p hsa-miR-4477a hsa-miR-3180-5p hsa-miR-618 hsa-miR-512-3p hsa-miR-214-3p hsa-miR-181d-5p
hsa-miR-192-5p hsa-miR-130a-5p hsa-miR-214-5p hsa-miR-103a-3p hsa-miR-372-3p hsa-miR-145-5p hsa-miR-215-5p hsa-miR-2114-3p hsa-miR-4731-5p hsa-miR-6512-3p hsa-miR-6722-5p hsa-miR-3124-3p hsa-miR-5589-5p hsa-miR-2682-3p hsa-miR-32-3p hsa-miR-199a-5p hsa-let-7b-5p hsa-miR-4262 hsa-miR-4438 hsa-miR-17-5p hsa-miR-134-3p hsa-let-7f-2-3p hsa-miR-1277-5p hsa-miR-302b-3p hsa-miR-302c-3p
hsa-let-7c-3p hsa-miR-452-5p hsa-miR-5187-3p hsa-miR-7113-5p hsa-miR-520g-3p hsa-miR-6749-3p hsa-miR-520h hsa-miR-302d-3p hsa-miR-590-3p hsa-miR-3924 hsa-miR-6504-5p hsa-miR-4427 hsa-miR-152-3p hsa-miR-4700-3p hsa-miR-26b-5p hsa-miR-30a-5p hsa-miR-548j-3p hsa-miR-20a-5p hsa-miR-6849-3p hsa-miR-3652 hsa-miR-125a-5p hsa-miR-520d-3p hsa-miR-548a-3p hsa-miR-199b-5p hsa-miR-154-5p
hsa-miR-33a-3p hsa-miR-5195-3p hsa-miR-144-3p hsa-miR-3685 hsa-miR-548ar-3p hsa-miR-4680-5p hsa-miR-6877-3p hsa-miR-3925-3p hsa-miR-526b-5p hsa-miR-6824-3p hsa-miR-4774-5p hsa-let-7a-3p hsa-miR-892c-3p hsa-miR-6807-5p hsa-let-7f-1-3p hsa-miR-1185-2-3p hsa-miR-93-5p hsa-miR-98-3p hsa-miR-23b-3p hsa-miR-6764-3p hsa-miR-548x-3p hsa-miR-32-5p hsa-miR-149-5p hsa-miR-4676-3p hsa-miR-519d-3p
hsa-miR-5582-3p hsa-miR-6720-5p hsa-miR-4448 hsa-miR-4490 hsa-miR-1825 hsa-miR-218-5p hsa-miR-548aq-3p hsa-miR-4666a-3p hsa-miR-449a hsa-let-7b-3p hsa-miR-4685-5p hsa-miR-877-3p hsa-miR-7-2-3p hsa-miR-7849-3p hsa-miR-448 hsa-miR-487b-3p hsa-miR-548f-3p hsa-miR-7151-3p hsa-miR-302e hsa-miR-302a-5p hsa-miR-506-3p hsa-miR-6853-5p hsa-miR-19a-3p hsa-miR-515-5p hsa-miR-154-3p
hsa-miR-146a-5p hsa-miR-6797-3p hsa-miR-23c hsa-miR-3975 hsa-miR-4505 hsa-miR-624-3p hsa-miR-5011-5p hsa-miR-4633-5p hsa-miR-550a-5p hsa-miR-548ah-3p hsa-miR-3183 hsa-miR-130b-5p

microRNA set: positive regulation of T cell chemotaxis (GO:0010820)
